negative cofactor 2 complex
Homo sapiens, Harmonizome dataset COMPARTMENTS Text-mining Protein Localization Evidence Scores

A heterodimeric protein complex that can stably associate with TATA-binding protein on promoters, thereby preventing the assembly of transcription factors TFIIA and TFIIB and leading to repression of RNA polymerase II transcription. The two subunits, NC2alpha (Drap1) and NC2beta (Dr1), dimerize through histone fold domains of the H2A/H2B type present in the amino termini. (Gene Ontology, GO_0017054)

Set type: cellular component
Association: protein-cellular component associations from automated text-mining of biomedical literature
Measurement: association by text-mining

Genes (19):
- DRAP1 (DR1 associated protein 1)
- GTF2B (general transcription factor IIB)
- DR1 (down-regulator of transcription 1)
- MED7 (mediator complex subunit 7)
- MED10 (mediator complex subunit 10)
- BTAF1 (B-TFIID TATA-box binding protein associated factor 1)
- TAF1L (TATA-box binding protein associated factor 1 like)
- CFAP20 (cilia and flagella associated protein 20)
- IPO13 (importin 13)
- TAF1 (TATA-box binding protein associated factor 1)
- TBP (TATA-box binding protein)
- TAF8 (TATA-box binding protein associated factor 8)
- H2AC20 (H2A clustered histone 20)
- H2AC19 (H2A clustered histone 19)
- H2AC18 (H2A clustered histone 18)
- PRC1 (protein regulator of cytokinesis 1)
- HMGB1 (high mobility group box 1)
- XPO1 (exportin 1)
- TOP1 (DNA topoisomerase I)
